STK3 (serine/threonine kinase 3)
Homo sapiens, KEA3, BioGRID 2021 library

Content: binding partners from BioGRID

Interacting proteins (105):
- ACACA (acetyl-CoA carboxylase alpha)
- ADCYAP1 (adenylate cyclase activating polypeptide 1)
- AKT1 (AKT serine/threonine kinase 1)
- ATG4B (autophagy related 4B cysteine peptidase)
- AURKB (aurora kinase B)
- BCAR1 (BCAR1 scaffold protein, Cas family member)
- BTRC (beta-transducin repeat containing E3 ubiquitin protein ligase)
- CACYBP (calcyclin binding protein)
- CASP3 (caspase 3)
- CDK1 (cyclin dependent kinase 1)
- CDK3 (cyclin dependent kinase 3)
- CENPO (centromere protein O)
- CEP128 (centrosomal protein 128)
- CEP43 (centrosomal protein 43)
- CFAP298 (cilia and flagella associated protein 298)
- CNKSR1 (connector enhancer of kinase suppressor of Ras 1)
- CPNE1 (copine 1)
- CSNK1E (casein kinase 1 epsilon)
- CTTNBP2NL (CTTNBP2 N-terminal like)
- DDAH2 (DDAH family member 2, ADMA-independent)
- DST (dystonin)
- EGLN3 (egl-9 family hypoxia inducible factor 3)
- EIF4EBP1 (eukaryotic translation initiation factor 4E binding protein 1)
- ERLIN2 (ER lipid raft associated 2)
- FAM9B (family with sequence similarity 9 member B)
- FBXW11 (F-box and WD repeat domain containing 11)
- FBXW7 (F-box and WD repeat domain containing 7)
- FGFR1OP2 (FGFR1 oncogene partner 2)
- FREM1 (FRAS1 related extracellular matrix 1)
- GAD1 (glutamate decarboxylase 1)
- GBP2 (guanylate binding protein 2)
- GMCL1 (germ cell-less 1, spermatogenesis associated)
- HSCB (HscB mitochondrial iron-sulfur cluster cochaperone)
- HSPE1 (heat shock protein family E (Hsp10) member 1)
- IFI16 (interferon gamma inducible protein 16)
- KEAP1 (kelch like ECH associated protein 1)
- KHSRP (KH-type splicing regulatory protein)
- KIF14 (kinesin family member 14)
- KIF2B (kinesin family member 2B)
- KIF2C (kinesin family member 2C)
- KIF3B (kinesin family member 3B)
- LATS1 (large tumor suppressor kinase 1)
- LATS2 (large tumor suppressor kinase 2)
- LRRK2 (leucine rich repeat kinase 2)
- MAP1B (microtubule associated protein 1B)
- MAP1LC3A (microtubule associated protein 1 light chain 3 alpha)
- MAP1LC3B (microtubule associated protein 1 light chain 3 beta)
- MAP1S (microtubule associated protein 1S)
- MARK2 (microtubule affinity regulating kinase 2)
- MBP (myelin basic protein)
- MOB1A (MOB kinase activator 1A)
- MOB1B (MOB kinase activator 1B)
- MOB3B (MOB kinase activator 3B)
- MOB4 (MOB family member 4, phocein)
- MPP1 (MAGUK p55 scaffold protein 1)
- MRPL40 (mitochondrial ribosomal protein L40)
- MTMR7 (myotubularin related protein 7)
- NEB (nebulin)
- NRDC (nardilysin convertase)
- NSUN5 (NOP2/Sun RNA methyltransferase 5)
- ORM2 (orosomucoid 2)
- PEX19 (peroxisomal biogenesis factor 19)
- PHAX (phosphorylated adaptor for RNA export)
- PLEKHA4 (pleckstrin homology domain containing A4)
- PLK1 (polo like kinase 1)
- PTPN14 (protein tyrosine phosphatase non-receptor type 14)
- QARS
- RAE1 (ribonucleic acid export 1)
- RAF1 (Raf-1 proto-oncogene, serine/threonine kinase)
- RASSF1 (Ras association domain family member 1)
- RASSF2 (Ras association domain family member 2)
- RASSF3 (Ras association domain family member 3)
- RASSF4 (Ras association domain family member 4)
- RASSF5 (Ras association domain family member 5)
- RASSF6 (Ras association domain family member 6)
- RECQL4 (RecQ like helicase 4)
- RIPK4 (receptor interacting serine/threonine kinase 4)
- RUNDC3B (RUN domain containing 3B)
- SAV1 (salvador family WW domain containing protein 1)
- SKP2 (S-phase kinase associated protein 2)
- SLMAP (sarcolemma associated protein)
- SNIP1 (Smad nuclear interacting protein 1)
- STK3 (serine/threonine kinase 3)
- STK4 (serine/threonine kinase 4)
- STRIP1 (striatin interacting protein 1)
- STRN (striatin)
- STRN3 (striatin 3)
- STRN4 (striatin 4)
- SULT2A1 (sulfotransferase family 2A member 1)
- TAFAZZIN (tafazzin, phospholipid-lysophospholipid transacylase)
- TFPT (TCF3 fusion partner)
- THAP12 (THAP domain containing 12)
- TRAF1 (TNF receptor associated factor 1)
- TSPYL1 (TSPY like 1)
- VAPA (VAMP associated protein A)
- VAPB (VAMP associated protein B and C)
- VCP (valosin containing protein)
- VIRMA (vir like m6A methyltransferase associated)
- XPO1 (exportin 1)
- YWHAB (tyrosine 3-monooxygenase/tryptophan 5-monooxygenase activation protein beta)
- ZC3H7A (zinc finger CCCH-type containing 7A)
- ZIM2 (zinc finger imprinted 2)
- ZNF133 (zinc finger protein 133)
- ZNF420 (zinc finger protein 420)
- ZNF695 (zinc finger protein 695)
